Compound: PD228870
Species: Homo sapiens
Database: Probes & Drugs

Targets (4):
- NPC1 (NPC intracellular cholesterol transporter 1): biochemical pActivity 6.5
- RAB9A (RAB9A, member RAS oncogene family): biochemical pActivity 5.9
- RORC (RAR related orphan receptor C): biochemical pActivity 4.65
- RXFP1 (relaxin family peptide receptor 1): biochemical pActivity 4.4
